HT115
Homo sapiens, Enrichr library DepMap WG CRISPR Screens Broad CellLines 2019

Set type: genes whose CRISPR knockout reduces the fitness of a cancer cell line
Resource: https://depmap.org/

Genes (393):
ABCG1, ABHD17A, ACLY, ACTR5, ADAR, ADAT3, ADSS2, AGO1, AIP, AKR7A3, ALDH18A1, AMD1, AMY2A, ANKRD54, AP1G1, AP1G2, APC, ARHGEF7, ARID3A, ARMC5, ARMC6, ARPC2, ASF1B, ASNS, ASS1,
ATF7IP, ATG13, ATIC, ATP6V0D1, ATXN7L3, BECN1, BIRC6, BORCS5, BPTF, BRD2, BRD8, C12orf56, CAB39, CAD, CARS2, CASC3, CCNC, CCND2, CCP110, CD101, CDC25A, CDCA3, CDK13, CDK4, CDK5RAP2,
CDX2, CENPL, CENPP, CEP135, CEP152, CEP68, CEP97, CHKA, CHTOP, CIAO2A, CMIP, CNP, CNTROB, COA5, COA6, COG6, COMMD5, COP1, COX10, COX11, COX19, COX4I1, CSNK2A1, CTBP2, CTNNB1,
CYFIP1, DARS2, DCPS, DDA1, DDN, DDX19B, DERL2, DET1, DHX29, DIDO1, DLST, DMKN, DMRTA2, DNAAF5, DNAJA1, DNAJB12, DNM1, DNMT1, DNTTIP1, DPF2, DPH1, DPH2, EED, EFR3A, EGFR,
EIF3J, ELOF1, EPC1, EPC2, ERBB2, FAAP20, FBXO28, FBXW11, FIBP, FIG4, FIS1, FLII, FPGS, FRG2C, FZR1, GABPB1, GADD45GIP1, GART, GATC, GET4, GJD3, GNAT1, GNG3, GOLGA6D, GOLGA6L10,
GOLGA6L6, GOLGA8R, GPHRA, GPI, GPR61, GTF2F1, GTF3C3, H2BC10, H2BC15, H2BC3, H3C1, H3C11, H3C3, HCRTR1, HNF1A, HNF4G, HNRNPA0, HNRNPA1L2, HNRNPF, HSD3B7, HSP90AB1, ILK, INS, INTS12, IPO4,
IPPK, ITIH4, ITPKA, JPH4, JTB, KBTBD2, KCNK4, KCTD10, KIF20A, KLF5, KLF7, KLHDC8A, KLHL40, KMT2B, KPNA6, KRAS, KRT16, KRT18, LCE1E, LCN6, LCN8, LGALS9B, LIAS, LIMS1, LIN52,
LIN54, LIPT1, LRP4, LTB4R2, LTBP3, LUC7L2, MAEA, MAFK, MAPRE1, MARCHF5, MARK2, MATK, MBTD1, MCM10, MDC1, MEAF6, MED23, MED24, MED31, MEN1, MEX3A, MGAT1, MIB1, MIGA2, MOK,
MORC2, MPHOSPH6, MRPL23, MRPL24, MRPL37, MRPL46, MRPL51, MRPS18C, MRPS2, MRPS28, MSH2, MT2A, MTA2, MTCH2, MTHFD1, MYLIP, MZF1, NAGLU, NAMPT, NBPF15, NCDN, NCOA4, NEMF, NISCH, NPIPA5,
NRDC, NSMCE4A, NSRP1, NSUN4, NUP188, NUP37, NXT1, OGDH, OST4, PABIR1, PAICS, PALB2, PARL, PARN, PCDHA4, PCM1, PCNT, PFAS, PGLS, PGM3, PIGH, PIK3CA, PIP5K1A, PITRM1, PMM2,
PNISR, POLR1G, POM121C, PPCDC, PPHLN1, PPME1, PPP1R14B, PRAMEF5, PRCC, PRKAR2A, PRMT7, PROCA1, PRPF39, PSAT1, PSPC1, PTDSS1, PTMA, PTTG1, PXN, RAB10, RAB11A, RAB18, RAB7A, RANBP1, RB1CC1,
RBIS, RBM12, RBM15, RBM27, RBX1, RHEB, RHOA, RIF1, RPIA, RPL13A, RPL26L1, RPRD2, RPUSD4, RREB1, SACK1H, SAMD4B, SAP130, SCNM1, SCRT1, SEC24A, SIPA1, SLBP, SLC20A1, SLC25A19, SLC2A1,
SLC35G6, SLC39A10, SLC4A7, SLMAP, SLX9, SMAD7, SMARCA5, SMG8, SNRPB2, SOS1, SOX10, SOX9, SP2, SP5, SPRING1, SREBF1, SREK1, SRM, STAMBP, STK11, STK40, SUCO, SYNCRIP, SYNPO2L, SYVN1,
TADA1, TAF12, TAF1A, TAF3, TAF6L, TBL1XR1, TBP, TCF7L2, TEAD4, TEF, TIMM17A, TIPE2, TM7SF2, TMEM201, TMEM240, TMEM41A, TMEM82, TNFRSF8, TOMM70, TOX4, TPK1, TRIM49C, TRIR, TRMT61A, TRNAU1AP,
TSC2, TSC22D2, TSSK4, TSSK6, TTC7A, TUBB4B, TUBD1, UAP1, UBE2C, UBE2G2, UBE2J2, UBE2O, UBE2S, UBIAD1, UGP2, UMPS, UTP6, UXS1, VAC14, VDAC1, VPS26A, VPS36, VPS52, VPS54, VPS72,
WASHC2C, WBP1L, WDR48, WDR83, WRAP53, WWTR1, XPOT, YAP1, YJEFN3, YPEL1, YWHAZ, ZBTB2, ZBTB7A, ZNF133, ZNF143, ZNF335, ZNF367, ZSWIM8
